# Alveolar Pneumocyte Type II Alveolus Mouse

Organism: Mus musculus
Source: Enrichr library CellMarker 2024
Set type: marker genes of a cell type
Resource: http://bio-bigdata.hrbmu.edu.cn/CellMarker/

Genes (9):
- Sftpa1 (surfactant associated protein A1)
- Nr4a1 (nuclear receptor subfamily 4, group A, member 1)
- Etv5 (ets variant 5)
- Cpm (carboxypeptidase M)
- Soat1 (sterol O-acyltransferase 1)
- Lpcat1 (lysophosphatidylcholine acyltransferase 1)
- Sftpc (surfactant associated protein C)
- Acly (ATP citrate lyase)
- Cebpa (CCAAT/enhancer binding protein alpha)
